Organism: Mus musculus
Source: Mouse Genome Informatics, Mammalian Phenotype annotations of single-gene genotypes

Genes whose perturbation gives this phenotype (4):
- Mecp2 (methyl CpG binding protein 2): Mecp2<tm1.1Bird>/Y PMID:28159985
- Nhlh1 (nescient helix loop helix 1): Nhlh1<tm1Irk>/Nhlh1<tm1Irk> PMID:12077327
- Cpeb2 (cytoplasmic polyadenylation element binding protein 2): Cpeb2<tm1.2Yshu>/Cpeb2<tm1.2Yshu> PMID:27810937
- Cela2a (chymotrypsin-like elastase family, member 2A): Cela2a<tm1Bdr>/Cela2a<tm1Bdr> PMID:28386233

Further genes annotated to more specific terms (6):
- Dbx1 (developing brain homeobox 1)
- Kdm6b (KDM1 lysine (K)-specific demethylase 6B)
- Ndn (necdin, MAGE family member)
- Ndufs4 (NADH:ubiquinone oxidoreductase core subunit S4)
- Robo3 (roundabout guidance receptor 3)
- Slc17a6 (solute carrier family 17 (sodium-dependent inorganic phosphate cotransporter), member 6)

Phenotype: abnormal parasympathetic nervous system physiology
any functional anomaly of the part of the autonomic nervous system that innervates smooth muscle, cardiac muscle and glands and generally acts to conserve resources and restore homeostasis, often with effects reciprocal to the sympathetic nervous system
Identifier: MP:0006277
Parent terms: is a abnormal autonomic nervous system physiology
Child terms with annotated genes: abnormal pre-Botzinger complex physiology (6)
